Relations of Homo sapiens IMMT in MSigDB transcription factor motif sets, through Pathway Commons

IMMT has its expression controlled by AHR; AR; DDIT3; ELK1; ESRRA; GATA1; ITGAL; POU3F2; SF1; SREBF1.